Gene list: shmt1
Organism: Homo sapiens
Source: Harmonizome dataset GeneRIF Biological Term Annotations
Set type: biological term
Association: gene-biological term associations from literature-supported statements describing functions of genes
Measurement: association by literature curation
serine hydroxymethyltransferase 1 (soluble). This gene encodes the cytosolic form of serine hydroxymethyltransferase, a pyridoxal phosphate-containing enzyme that catalyzes the reversible conversion of serine and tetrahydrofolate to glycine and 5,10-methylene tetrahydrofolate. This reaction provides one-carbon units for synthesis of methionine, thymidylate, and purines in the cytoplasm. This gene is located within the Smith-Magenis syndrome region on chromosome 17. A pseudogene of this gene is located on the short arm of chromosome 1. Alternative splicing results in multiple transcript variants. [provided by RefSeq, Aug 2013] (NCBI Entrez Gene Database, 6470)

Genes (5):
DNMT3B, MTHFD1, MTHFR, SHMT1, SHMT2
